Set: PMC4407272-elife06857s002.xlsx-Hermes BRG1-MITF ComDown-List-Ensembl Gene Id MITF
Species: Homo sapiens
Database: Enrichr library Rummagene transcription factors
Study: PMC4407272
Set type: gene sets mined from supplementary tables of open-access papers
Resource: https://rummagene.com/

Genes (192):
SEMA6D, CTHRC1, SSX2, DNASE2B, AIM2, FSTL4, BIRC7, SLC19A3, BTK, SEC14L5, SOX2, ASRGL1, SSX8P, KIF4B, SLC4A4, CPXM1, TSPO2, SNAP25, GDF15, GRK3, GPR19, DEPDC1B, ERC2, ENDOU, FES,
PSG6, GDPD5, ASAH1, CLN6, TEX30, DMXL2, METTL9, SGCA, SLC5A4, KRT79, APOLD1, ZNF703, RTN4R, FNIP2, GPR146, UNC5CL, PSG7, HOGA1, IGFBP2, CSMD1, SPP1, TMC8, PSG4, PREX1, MARCHF3,
HMMR, EFCC1, DCT, HTR3B, FSTL1, HPGD, TRPM1, KCNJ13, ACP3, PLA1A, SLC19A2, PRODH, CAMKK1, RASGRP3, SSX7, NCALD, ITGAX, TTPA, ARHGDIB, SLC16A10, ITK, ARHGAP31, NINJ2, GPR65, GALNT3,
PSG8, DIPK1A, CD4, APOBEC2, FAM174B, SULT1C2, SLC45A2, CNTNAP3B, TKTL1, USP51, SSX6P, BCAN, NYNRIN, POLQ, LPAR6, LDB3, SLC7A7, MNMIP1, SP140L, PNPLA3, PSG9, RAB38, COL6A3, PKD1L1, TMEM130,
ITGA7, CNTNAP3, P2RY1, KCNAB1, MBP, ALDH1B1, ANKRD46, PKLR, FAM151B, ABCA12, CKAP2L, SLC7A2, TSPAN10, KIF4A, KIAA1210, PCSK9, ENTHD1, APOE, SSX3, TTC39A, STRADB, GRB14, MS4A7, SLC25A48, DISC1,
TMEM59L, MCAM, GHR, ADAMTS2, SSX9P, HTR2B, SPTA1, SSX2B, OPRD1, IQGAP3, C1S, TG, PPEF1, CEACAM1, PSG1, SCUBE3, SEMA3A, PLCE1, CHRNA1, CTH, LRRN4CL, EPHX1, IL33, CEACAM5, ANXA13,
CNTNAP3C, PMP2, PIK3AP1, SSX4, PSG3, SP140, CDC42EP3, SEMA5A, ANKUB1, ACSL5, PLCL1, PPP1R14C, FRMD4B, IP6K3, GCNT3, HJURP, SSX1, SSX4B, SERPINA1, KRT23, IGSF8, IL11RA, GIMAP5, FBXO10, VAV3,
COL17A1, TNFSF15, PURB, FCGR2A, DENND2D, TNFSF4, LMTK1, SNTG1, GJB1, CEACAM7, SSX5, LY96, RGS1, PLXNC1, CEACAM6, TPPP, KIF21B
